Organism: Homo sapiens
Source: miEAA, NPInter mature

microRNAs (1):
- hsa-miR-9-5p

microRNA set: RP11-203H2.1
